LRIF1
Homo sapiens, Harmonizome dataset Hub Proteins Protein-Protein Interactions

ligand dependent nuclear receptor interacting factor 1.  (NCBI Entrez Gene Database, 55791)

Link: http://www.ncbi.nlm.nih.gov/gene/55791
Set type: hub protein
Association: protein-hub protein associations from aggregated protein-protein interaction data
Measurement: association by data aggregation

Genes (119):
AKR1C3 ANKRD24 APLP1 ARL3 ATF3 ATP1B1 BARD1 BMI1 BOC BRD7 BRMS1 CBX1 CCDC106 CDC42 CDKN2C CEP126 CETN3 CHD3 CKMT2 COX17 CPE CRADD CRCT1 CRIPTO DDIT4
EIF6 ESR1 ETHE1 FAS FEZ1 FXR1 GAD1 GADD45G GC GIT1 GPRASP2 GSTM4 HAP1 HMGB1 HMOX2 HSPB1 HSPB3 HSPBP1 HSPE1 ID2 IMMT KAT5 KAT7 KBTBD7 KLHL20
KLK10 LAMA4 LAMTOR5 LRIF1 MAD2L1BP MLLT3 MNAT1 MOB4 MPHOSPH6 MRPS12 MRPS6 NACA NOC2L NR3C1 NRBP1 PAEP PAFAH1B3 PCDHA4 PDCD5 PFDN1 PFN1 PIAS4 PLEKHA4 PNP POLR2C
POLR3F PPARG PQBP1 PRMT1 PSG11 PSG9 PSMD11 PSMD2 PSPC1 RAB27A RARA RBM5 RFC5 RHOH RIT1 RNF10 RORA RPA2 RPL37A RPLP1 RRM1 S100A8 SAT1 SELENBP1 SERPINB9
SETDB1 SMN1 SNRPN SNU13 SNURF SPG7 STX5 SULT1E1 TGIF1 THRB TK1 TRBV2 TRDMT1 TSPAN6 UBE2V2 VIM WDR62 WWC1 ZNF24
